Disease: lichen planus
Species: Xenopus tropicalis
Database: Alliance of Genome Resources disease annotations
Description: A lichen disease that is located in skin, located in tongue or located in oral mucosa, which presents itself in the form of papules, lesions or rashes.
Identifier: DOID:9201
Synonyms: lichen ruber planus; lichen rubra planus
Parent terms: is a lichen disease
Evidence codes: IEA electronic annotation

Associated genes (6):
- cd40 (CD40 molecule, TNF receptor superfamily member 5): marker via orthology, IEA based on CD40 (Hsa)
- ripk1 (receptor interacting serine/threonine kinase 1): marker via orthology, IEA based on RIPK1 (Hsa)
- cat (catalase, gene 1): marker via orthology, IEA based on CAT (Hsa)
- cat.2 (catalase, gene 2): marker via orthology, IEA based on CAT (Hsa)
- cd40lg (CD40 ligand (TNF superfamily, member 5, hyper-IgM syndrome)): marker via orthology, IEA based on CD40LG (Hsa)
- cat.3 (catalase, gene 3): marker via orthology, IEA based on CAT (Hsa)
